# positive chemotaxis

Organism: Homo sapiens
Source: Harmonizome dataset GO Biological Process Annotations 2025
Set type: biological process
Association: gene-biological process associations from curated gene annotations
Measurement: association by literature curation

The directed movement of a motile cell or organism towards a higher concentration of a chemical. (Gene Ontology, GO_0050918)

Genes (18):
ANGPT1, CORO1A, CX3CL1, DEFB104A, FGF10, FGF7, FPR2, GPNMB, LGALS3, NRP1, PLXNB3, PTPRJ, SCG2, SCRIB, SEMA5A, SLTM, TSC2, VEGFA

Link: http://amigo.geneontology.org/amigo/term/GO:0050918
